endometrial carcinoma
Homo sapiens, Alliance of Genome Resources disease annotations

A endometrial cancer that is located in the tissue lining the uterus.

Identifier: DOID:2871
Synonyms: carcinoma of endometrium; carcinoma of the endometrium; endometrial carcinomas; endometrioid carcinoma of female reproductive system; endometrium carcinoma; endometrium carcinomas
Parent terms: is a endometrial cancer; is a carcinoma
Child terms with annotated genes: uterine corpus endometrial carcinoma (1); Endometrioid Carcinomas (22)
Evidence codes: IAGP association of genotype and phenotype; IDA direct assay; IEA electronic annotation; IEP expression pattern; IMP mutant phenotype

Associated genes (79):
- H19 (H19 imprinted maternally expressed transcript): marker, IEP PMID:15228427
- PDGFRB (platelet derived growth factor receptor beta): marker, IEP PMID:15791568
- PTGS1 (prostaglandin-endoperoxide synthase 1): marker, IEP PMID:18416056
- NKX2-1 (NK2 homeobox 1): implicated, IDA PMID:17504987
- LNPEP (leucyl and cystinyl aminopeptidase): marker, IEP PMID:15218296
- ENO2 (enolase 2): marker, IEP PMID:18156975
- FGF7 (fibroblast growth factor 7): marker, IEP PMID:9070494
- TES (testin LIM domain protein): implicated, IMP PMID:24929083 | marker, IEP PMID:24929083
- CTNNB1 (catenin beta 1): implicated, IAGP PMID:17418409
- MAPK3 (mitogen-activated protein kinase 3): marker, IEP PMID:29081408; IEP PMID:22459351 | implicated, IDA PMID:24917306
- CCNB1 (cyclin B1): marker, IEP PMID:17483252
- NOS3 (nitric oxide synthase 3): marker, IEP PMID:9276029
- AREG (amphiregulin): marker, IEP PMID:16962163
- PDGFRA (platelet derived growth factor receptor alpha): marker, IEP PMID:15791568
- AURKB (aurora kinase B): marker, IEP PMID:16311121
- BSG (basigin (Ok blood group)): marker, IEP PMID:17342307
- KISS1 (KiSS-1 metastasis suppressor): marker, IEP PMID:15949424
- CDH1 (cadherin 1): marker, IEP PMID:18295959
- TP53 (tumor protein p53): marker, IEP PMID:18431720 | implicated via orthology, IEA based on Tp53 (Rno)
- ERBB2 (erb-b2 receptor tyrosine kinase 2): marker, IEP PMID:16962163
- PRKCA (protein kinase C alpha): marker, IEP PMID:11371124
- HRAS (HRas proto-oncogene, GTPase): implicated, IAGP PMID:8960147 | marker, IEP PMID:9641239
- SMAD4 (SMAD family member 4): implicated, IAGP PMID:10331746 | marker, IEP PMID:15385128
- CDH13 (cadherin 13): implicated, IDA PMID:18519763
- GSK3B (glycogen synthase kinase 3 beta): marker, IEP PMID:27050373
- JUN (Jun proto-oncogene, AP-1 transcription factor subunit): marker, IEP PMID:15800680
- TFF1 (trefoil factor 1): marker, IEP PMID:9221798
- SPARC (secreted protein acidic and cysteine rich): implicated, IDA PMID:17487382
- PIK3R1 (phosphoinositide-3-kinase regulatory subunit 1): implicated, IAGP PMID:23636398
- MAPK1 (mitogen-activated protein kinase 1): marker, IEP PMID:22459351; IEP PMID:29081408 | implicated, IDA PMID:24917306
- WNT5A (Wnt family member 5A): marker, IEP PMID:9099960
- CHEK2 (checkpoint kinase 2): implicated, IAGP PMID:17164260
- MSH3 (mutS homolog 3): implicated, IAGP PMID:8782829
- ERAP1 (endoplasmic reticulum aminopeptidase 1): marker, IEP PMID:15741767
- MMP8 (matrix metallopeptidase 8): marker, IEP PMID:10502722
- SPP1 (secreted phosphoprotein 1): implicated, IDA PMID:16633066
- ESR1 (estrogen receptor 1): marker, IEP PMID:14559803
- ATP7B (ATPase copper transporting beta): marker, IEP PMID:15790435
- RASSF1 (Ras association domain family member 1): implicated, IDA PMID:18469797
- KDR (kinase insert domain receptor): marker, IEP PMID:16557278
- INHBA (inhibin subunit beta A): marker, IEP PMID:16423381
- WNT4 (Wnt family member 4): marker, IEP PMID:9099960
- CD82 (CD82 molecule): marker, IEP PMID:12684410
- NCOR2 (nuclear receptor corepressor 2): marker, IEP PMID:14751175
- TIMP4 (TIMP metallopeptidase inhibitor 4): marker, IEP PMID:12798711
- ERBB3 (erb-b2 receptor tyrosine kinase 3): marker, IEP PMID:16962163
- DNMT1 (DNA methyltransferase 1): marker, IEP PMID:15721400
- KRAS (KRas proto-oncogene, GTPase): implicated, IAGP PMID:19542870
- SFN (stratifin): marker, IEP PMID:16271083
- CDKN1B (cyclin dependent kinase inhibitor 1B): marker, IEP PMID:17985331
- BIRC5 (baculoviral IAP repeat containing 5): marker, IEP PMID:16803539
- RUNX3 (RUNX family transcription factor 3): implicated, IAGP PMID:18572225
- MIR152 (microRNA 152): implicated, IDA PMID:21327300
- ST14 (ST14 transmembrane serine protease matriptase): marker, IEP PMID:16439987
- BMP4 (bone morphogenetic protein 4): marker, IEP PMID:12782598
- EGFR (epidermal growth factor receptor): marker, IEP PMID:16962163
- APC (APC regulator of Wnt signaling pathway): marker, IEP PMID:18570730 | implicated, IAGP PMID:19900189; IAGP PMID:18570730
- POLE (DNA polymerase epsilon, catalytic subunit): implicated, IAGP PMID:23528559; IAGP PMID:29505428
- INHA (inhibin subunit alpha): marker, IEP PMID:17143484
- TIMP1 (TIMP metallopeptidase inhibitor 1): marker, IEP PMID:12487935
- BRAF (B-Raf proto-oncogene, serine/threonine kinase): implicated, IAGP PMID:16144912
- IGFBP3 (insulin like growth factor binding protein 3): marker, IEP PMID:17952116
- CA9 (carbonic anhydrase 9): marker, IEP PMID:17452774
- WNT2 (Wnt family member 2): marker, IEP PMID:9099960
- DAXX (death domain associated protein): marker, IEP PMID:23539629
- FGFR2 (fibroblast growth factor receptor 2): implicated, IAGP PMID:17525745
- AURKA (aurora kinase A): marker, IEP PMID:16311121
- MMP9 (matrix metallopeptidase 9): marker, IEP PMID:12487935
- GRB2 (growth factor receptor bound protein 2): marker, IEP PMID:22459351
- CCNE1 (cyclin E1): marker, IEP PMID:17483252
- PTK2 (protein tyrosine kinase 2): marker, IEP PMID:15536334
- HDAC3 (histone deacetylase 3): marker, IEP PMID:18714364
- CDK2 (cyclin dependent kinase 2): marker, IEP PMID:9673386
- PTEN (phosphatase and tensin homolog): implicated, IAGP PMID:11156411; IAGP PMID:17418409
- WIF1 (Wnt inhibitory factor 1): marker, IEP PMID:16436637
- NCOA1 (nuclear receptor coactivator 1): marker, IEP PMID:14751175
- DNMT3B (DNA methyltransferase 3 beta): marker, IEP PMID:15721400
- TIMP2 (TIMP metallopeptidase inhibitor 2): marker, IEP PMID:17009991
- ERBB4 (erb-b2 receptor tyrosine kinase 4): marker, IEP PMID:16962163

Further genes annotated to more specific terms (17):
ARID1A, BET1L, ANGPT1, AXIN2, TGFBR3, PDCD10, PTGES, ANGPT2, CD55, TSG101, BRCA2, IRF1, FOXO3, EBAG9, RRM2, SF3B1, GPX3
